# GOBP_SMOOTH_MUSCLE_TISSUE_DEVELOPMENT

Organism: Homo sapiens
Source: MSigDB 2026.2.Hs, GO biological process

smooth muscle tissue development

Members (20):
- BMP4 (bone morphogenetic protein 4)
- COL3A1 (collagen type III alpha 1 chain)
- EFEMP2 (EGF-like fibulin extracellular matrix protein 2)
- ENG (endoglin)
- FOXP2 (forkhead box P2)
- ITGA8 (integrin subunit alpha 8)
- MIR143 (microRNA 143)
- MIR145 (microRNA 145)
- MYLK (myosin light chain kinase)
- NF1 (neurofibromin 1)
- NPR2 (natriuretic peptide receptor 2)
- OSR1 (odd-skipped related transcription factor 1)
- PKD2 (polycystin 2, transient receptor potential cation channel)
- PROX1 (prospero homeobox 1)
- PTCH1 (patched 1)
- SHH (sonic hedgehog signaling molecule)
- SMO (smoothened, frizzled class receptor)
- STRA6 (signaling receptor and transporter of retinol STRA6)
- TFAP2B (transcription factor AP-2 beta)
- TNN (tenascin N)

Exact source: GO:0048745
